Differentiated alveolar cell, Mammary gland
Mus musculus, CellMarker 2.0

Cell Ontology: CL:0002325
Papers: Differentiation dynamics of mammary epithelial cells revealed by single-cell RNA sequencing. Nature communications 2017 (PMID 29225342)
Tissue: Mammary gland
Condition: normal

Marker genes (4):
- Csn2 (casein beta): single-cell sequencing (PMID 29225342)
- Glycam1 (glycosylation dependent cell adhesion molecule 1): single-cell sequencing (PMID 29225342)
- Lalba (lactalbumin, alpha): single-cell sequencing (PMID 29225342)
- Wap (whey acidic protein): single-cell sequencing (PMID 29225342)
